Gene set: PMC2579334-pone.0003686.s009.xls-MYC Gene Network List-2000-2007 Ingenuity Systems Inc All Rights Reserved MYC
Species: Homo sapiens
Database: Enrichr library Rummagene transcription factors
Study: PMC2579334
Set type: gene sets mined from supplementary tables of open-access papers
Resource: https://rummagene.com/

Genes (32):
- ACSL4 (acyl-CoA synthetase long chain family member 4)
- ANXA4 (annexin A4)
- CDCA7L (cell division cycle associated 7 like)
- CPD (carboxypeptidase D)
- CSPG4 (chondroitin sulfate proteoglycan 4)
- DHX36 (DEAH-box helicase 36)
- DKC1 (dyskerin pseudouridine synthase 1)
- EGLN1 (egl-9 family hypoxia inducible factor 1)
- EIF3A (eukaryotic translation initiation factor 3 subunit A)
- EIF3B (eukaryotic translation initiation factor 3 subunit B)
- EIF3D (eukaryotic translation initiation factor 3 subunit D)
- EPB41L2 (erythrocyte membrane protein band 4.1 like 2)
- FBL (fibrillarin rRNA 2'-O-methyltransferase)
- GART (phosphoribosylglycinamide formyltransferase, phosphoribosylglycinamide synthetase, phosphoribosylaminoimidazole synthetase)
- GNL2 (G protein nucleolar 2)
- HTATIP2 (HIV-1 Tat interactive protein 2)
- IMPA2 (inositol monophosphatase 2)
- MGST3 (microsomal glutathione S-transferase 3)
- NAP1L1 (nucleosome assembly protein 1 like 1)
- NAT10 (N-acetyltransferase 10)
- NOP56 (NOP56 ribonucleoprotein)
- PFKP (phosphofructokinase, platelet)
- PLA1A (phospholipase A1 member A)
- PRMT3 (protein arginine methyltransferase 3)
- PUS1 (pseudouridine synthase 1)
- RAB10 (RAB10, member RAS oncogene family)
- RIOK1 (RIO kinase 1)
- RSL1D1 (ribosomal L1 domain containing 1)
- SERINC3 (serine incorporator 3)
- TKT (transketolase)
- TRUB2 (TruB pseudouridine synthase family member 2)
- VARS1 (valyl-tRNA synthetase 1)
